hsa-miR-576-5p
Homo sapiens, Harmonizome dataset TargetScan Predicted Nonconserved microRNA Targets

Link: http://www.targetscan.org/cgi-bin/targetscan/vert_70/targetscan.cgi?mirg=hsa-miR-576-5p
Set type: microRNA
Association: target gene-microRNA associations predicted using nonconserved miRNA seed sequences
Measurement: association by computational motif search

Genes (666):
DIAPH3, CD36, NKD1, PGGT1B, TAF1D, RDH11, NCK1, SAV1, LIPT1, HBS1L, EFCAB13, EPHX4, CMYA5, PPDPFL, ICA1L, TCAIM, SNX31, ARG1, WDR41, KLHL9, RBAK-RBAKDN, ACSM3, FSTL5, KIAA0825, SYTL2,
CYP3A43, NFXL1, ANGPTL5, FDX1, CD99, CENPS, TMEM14A, RSRC2, CETN3, H2BW1, ARHGAP18, CRTAP, IRAK3, LAMTOR3, DNAJB7, PPM1A, LRRC34, KCTD8, UGT2A1, REEP3, MFSD1, LDAH, HOPX, BMPR1A, TUBGCP5,
AK7, AHR, AQP4, DHFR, ACYP2, TMEM196, SLITRK5, TCF24, PRKCH, UGT2A2, RTKN2, NALCN, TMPRSS11E, HDHD2, FLI1, BLZF1, NECAB1, LILRB5, NDST3, ZNF618, GLRA4, MYOZ2, ZNF264, NAMPT, HRG,
TDRD7, CYP26A1, MMP25, ZNF805, CISD2, SLC16A7, DSE, CHCHD2, MGP, IL18RAP, C10orf88, LOC728819, ACP3, ZNF248, CASP12, LRIT2, SAMD8, MTMR7, FMR1, NUP62CL, PPM1B, CANX, CA8, ZNF181, ITGBL1,
GALC, C22orf39, H2AZ2, PLXNA4, FAM169A, FBXO25, NSUN3, EXOC4, APIP, DGKH, RPL31, SVIP, ZNF569, LUM, CLK4, SOSTDC1, S1PR3, ALDH7A1, COMMD6, CNOT8, SNAPC1, TSLIG3B, ZNF718, ALG2, NF1,
PECR, ZNF23, SRSF12, DEFB125, RFESD, AGPAT3, ZSCAN30, ZNF273, ARHGAP11A, PCDHB2, NR3C1, ZHX1, REC114, SPATA31D3, SPATA31D4, RBKS, ARHGAP12, DSG1, DISC1, AGK, MIPOL1, IL31RA, C5orf47, ZFP30, PPM1E,
XRN1, POLK, TAF5L, MMP8, MGST1, ITGB8, TAF7, SUMO4, USP14, LOC100505549, LRRC7, KCTD4, MS4A12, BHMT, H2BW2, CIP2A, PSMG4, FAM241A, FMN1, RB1, ATP7B, NEMP1, CD74, BEX4, CKAP2,
HDDC2, C9orf78, RP2, BCL11A, GMCL1, DPYD, WDR89, STX11, SLC25A35, TIMM9, FNDC3A, EPB41L5, MAGEB16, RNF7, DYNC1LI1, CCDC39, TMPO, GTF3C3, TRDN, CYP2R1, ATP6AP2, BBS7, HLA-G, VTA1, FBXO8,
USPL1, SMIM13, CFAP52, RAB18, N4BP3, UBR3, RIMBP2, GCNA, ERBIN, CD40, LUZP4, TRMT10A, TOGARAM1, PGR, RLN1, PPP4R4, SLCO4C1, ABCC6, GAS2, C14orf180, NT5E, FEZ1, LAMP2, CCDC85A, C11orf87,
CDK1, PLAC8, COX15, MAP9, CR2, AADAC, ITPRID2, VCAM1, COBLL1, ZKSCAN4, UGT2B4, ITPR1, LAIR2, CFAP300, CNP, NPY2R, C2CD3, ZNF146, MMUT, FAHD1, IL16, LINC03122, SEMA3E, RND2, NRIP1,
KANSL1L, ENKUR, ARAP2, LYSMD4, LRATD2, PPA1, DNAAF4, HCFC2, ZNF287, TMEM242, WWP2, ARHGAP26, KLF10, VIRMA, FRMD4B, MPPED2, CHMP2B, PCDH11X, FAR2, MRPL42, C6, TP53BP2, ST8SIA1, GPSM2, NIPAL2,
DHFR2, ARGFX, FCHO2, FOXE1, CLU, ZNF660, SPMIP4, THRAP3, PLRG1, TMEM45B, ASPH, LIG4, AGGF1, TADA1, CFAP299, RNF20, ZNF519, BMP2K, DOCK11, POGLUT2, SEC24A, ACTR2, HEATR6, PCDH15, ATP6V1G1,
RCBTB2, MINDY3, STRIP2, NUGGC, PTPN22, THAP5, CER1, PSMD7, GPC5, PCDH7, COXFA4, RSPO3, ACTC1, SLCO1B3, RBL2, MPC1, BNIP2, CRYZ, MCUR1, MS4A4A, WWTR1, MARCHF1, SCG5, DNAAF6, KHDC4,
SELE, PDP1, GAL3ST3, GHSR, TRIM23, SLC8A1, BTBD8, UGT2A3, HDGFL3, ZXDC, MAGEB3, FCRL4, ZIC5, DMXL1, TWIST1, ZNF770, BIN2, GPC4, ABL1, PTCHD3, FMNL2, MED1, EIF4E3, ZNF184, SPEF2,
MAP7, WDR47, C1GALT1C1, CLEC4D, OLFM4, POT1, AGMAT, ZDHHC20, CLCA2, NSMAF, SHISA3, ATG10, BCAP29, DPY19L4, ZNF529, PLD6, PAPSS2, SUPT7L, XCL1, CAPZA2, GUK1, LAD1, ODF2L, ATP2C1, CLVS2,
SAMSN1, RBIS, PNPLA4, TTC21B, YAF2, PCSK2, DGKB, TAS2R13, TSPAN6, SENP7, JCHAIN, MMP20, STAP1, CHORDC1, REV1, VPS50, NUDT10, USP47, ADAMTS3, PUS7, THAP2, SLC9A4, MUS81, ATPSCKMT, HUWE1,
PDLIM5, CLMP, TRMT5, SRP14, PCMTD1, SSBP2, N4BP2, SYT4, BORCS8, ZNF573, ZNF850, SNX14, CATSPERT, C12orf76, FZD3, FBXO9, IFTAP, SOX2, CEP41, HAUS3, HJURP, NT5C2, ADAMTS19, TAF2, RANBP17,
CYB5A, PLCH1, EFR3A, VPS26A, RSPO2, CHML, TM9SF3, SLC5A7, OPN3, NTM, OCLN, PTPRC, PELI1, PDSS2, PRKCQ, FBXO16, TIMM21, SLC19A4P, TIA1, CAMSAP2, GNA13, GAB1, ARRDC4, CD38, TCEA3,
SEL1L, IP6K2, SLC26A11, DCLRE1C, UBE2B, PNRC2, PER3, LUZP2, AARS2, CEP55, HOXD8, SCML1, FKTN, SLC15A5, ZNF84, SCOC, HLA-A, CASP8, FRMPD4, USP30, DNAH5, KCNJ18, MORF4L2, HSPA13, ERVFRD-1,
ACOX3, OAS2, CAND1, MRGPRX2, NMD3, MSL2, KANK1, ZNF471, SPON1, TAFA2, PHKA1, GPATCH4, KLHL20, SMC6, TMEM200A, WNK3, ING3, SLC45A2, CSF2RB, ACSBG2, ERI2, MACC1, TFB2M, ZC3H12C, SNTN,
ADGRA2, SEPHS2, TFB1M, TCHH, TUBGCP3, SIAH1, HUS1, ZNF180, ZNF143, MAPK4, NEDD9, ZNF197, ZC3HAV1, PDS5A, RGS1, ACTR8, NEURL1, KLHDC1, MASP1, YPEL1, TIMCC, ADAM9, NADK2, OLR1, USP29,
PJA2, IL1RAP, FABP7, IGF2BP2, DENR, MAPK1, PRPSAP1, ZNF532, UMPS, SRPX, AKAP8, TLCD4, VTCN1, GLYATL2, ZNF28, PTGR3, BEND2, SLC12A6, CDADC1, SLAIN2, ZNF17, MYC, FMO5, NR4A3, LYPLA1,
INSIG2, COL3A1, HS2ST1, BST1, FBXO45, USP46, BMP2, CNTN3, CC2D2A, ABRA, KCNA4, RIOK2, DCLK1, FBXO21, SMAD1, EMCN, DLL1, ACSL3, MATCAP2, GRK3, KRR1, NPAT, HPS5, RTTN, HSPA1B,
VCPIP1, ATOSB, ZNF709, RIPK4, ALMS1, MEGF10, SIX4, ST8SIA4, EHHADH, PROM2, FGF2, CDKN2B, UBASH3B, KRTAP1-1, TREM1, DUSP16, TMEM98, HECTD2, YTHDC2, HSPH1, NUDT15, RNF150, DZANK1, NDUFA5, PRSS23,
CUL5, TMTC3, ABCA10, NXPH2, PDE7A, ESCO1, DIDO1, ATAD2B, WDR20, SPRY4, NRG4, MAPK9, DDHD2, RPP38-DT, HOXA13, RAD18, MRE11, DRC8, WDR3, C1orf141, MTF2, FBXO5, PKIB, CD1B, SLC30A8,
NEU4, THNSL1, EFNA5, PROP1, PLN, CD1D, TENT5D, SLC5A4, TC2N, AKR1D1, PRRG1, SYT1, TOR1AIP2, DBT, STYX, YWHAH, WNT5A, CELSR3, GTF2E1, IFT38, CEP76, PLOD2, MRPL30, PRPF38B, SNX20,
RNF34, COX18, ETNK1, CCDC34, ECT2L, ZDHHC17, RNFT1, DDX43, EMB, SAXO1, GDA, KLHL7, PDHX, DNAAF5, GPR12, CHN1
